# liminal nucleus

Organism: Mus musculus
Source: Enrichr library Allen Brain Atlas
Set type: genes expressed above or below the brain average in a brain structure
Resource: http://www.brain-map.org/

Up-regulated or higher (301):
Kitl Fgf16 Ddx28 Opn3 Nln Bbs4 Cbln2 Nhlrc2 Pltp Ntng1 Tcf7l2 Tnnt1 Chst3 Adgrf1 Gc Nudt18 CLEC18B Prr18 Magohb Il9r Nenf Lcn8 Hmmr Arhgap29 Prap1
Neurl3 Nadsyn1 Ahr Ddr2 Ly6d Zfp423 Arsj Hmx3 Il12a Ydjc Ctrc Lhfpl3 Gdf11 Osbpl3 Sgms1 Rcn2 Nrip2 Pum1 Spint1 Alk C17ORF74 Exosc4 Cemip2 Rnf220 Pigl
Lrrc8b Ccne1 Or51b6 Rims2 Mex3c Zfp14 Epha8 Clmn Zyg11a Tm4sf20 Rasl11a Nxph1 Fzd5 Tlr9 Prkd1 Klf6 Sult1c2 P2rx7 Ache Lss Cfap100 Stx5a Cep295nl Apcs Grin3a
Snapin Plekhg1 Cit Pdcd1 B4galt5 Kcnj12 Lypd6 E4f1 Ints4 L1cam C2ORF68 Trit1 Slc28a1 Klk10 Scube2 Il20 Guca2a Septin10 Cd83 Glce Lhfpl2 Abhd16b Adgrv1 Ppp3r2 Lsm1
Tmprss3 Rrad Kntc1 Ptgs1 Col15a1 Evl Ppm1n Fn3k Vangl1 Gpc3 Dio1 Adamts19 Cnksr3 Slc17a6 Shd Tkt Irf8 Syt9 Slc45a2 Nkain2 Mtor Fxyd7 Ndc80 Rgs16 Itgae
Rxrg Vac14 Ppp1r3a Lypd6b Tafa5 Vgll1 Tph1 Ripply2 Epha1 Tdp1 Acsl3 Pcdh11x Clec4a2 Surf6 Ifi35 Srpk3 Apold1 Slc7a13 Spats2l REG1B Zdhhc22 Slc25a37 Tekt4 Tubgcp3 Ttll10
Teddm1a Fzd9 Plb1 Cfap251 C8ORF76 Med12l Zfp579 C9ORF142 Gbx2 Stxbp6 Tmem114 Mgst3 Gpr153 Dpysl5 Lyplal1 Disp3 Galk2 Elovl6 Ces5a Or1j1 Axin2 Tagln3 Rnft2 UTP14C Slc25a41
Cd44 Hivep1 Cacna2d3 Recql4 Plcb4 Adarb1 Kcnh8 Grid2ip Txnrd1 Bpifb3 Ramp3 Agrn Cbln4 Tbc1d23 LTO1 Gng3 Kcnj2 Hlf C9ORF152 Amotl1 Cnksr1 Kdelr2 Secisbp2l ZNF395 Bnip2
Lef1 Rprm Fbxl12 Gabra4 Spock3 Kremen2 Lrtm2 Maob Zfp592 Ppie Iqck Clcf1 Gk Cib3 Vav3 Glra3 Il6ra Ltbp1 Ebf3 Poc1b Timp3 Slc36a4 Rnf213 Tln2 Hsd17b1
Scgb1a1 Dipk1c Chaf1b Rims3 Slitrk6 Snx29 Rad50 Ripk3 Abhd12b Spag4 Ankrd23 Slc6a16 Cxcr4 Styxl2 Nt5dc3 Acvr2b Fscn1 Tbc1d16 Sh3d19 Adam30 Trpm6 Clic6 Dcstamp Pitx2 Pstpip1
Tgds Tent5d Slc26a9 Btbd16 C4ORF47 Tektl1 Invs Sfn Zyx Acot13 Acss1 Slc29a1 Wscd1 Ctnna2 Cachd1 Plcxd2 Rbms3 Gss Ttc19 Tdrkh Nhlh2 Plekha8 Cxcl5 Ankrd34c Ift57
Micall2 Oxnad1 Asb14 Fbxo36 Adgrf5 Edil3 Xylt2 Ube2e3 Twist2 Batf3 Tmem163 Lsm5 Elavl2 Tnks Shisal1 Mlycd Nt5e Pdp1 Slc25a43 Crebzf Th Ywhaq Gkap1 Hes3 Cdh13
Trip13

Down-regulated or lower (300):
Aadac, Acsm4, Adat2, ADH1C, Ahdc1, Aif1l, Aldh16a1, Alox12, Alox12b, Alppl2, Ampd1, Ankdd1b, Ano9, Aoah, Aox1, Ap1g2, Apobec4, Arhgap10, Arhgef26, Arv1, Asb17, Atp10b, Atp6v0a4, Baz1a, Bcl2a1a,
Bcl2l10, Bcl2l11, Bcl9l, Bcr, Bhmt, Bloc1s3, Bola1, Borcs5, Btg3, C10ORF10, C11ORF84, C11ORF85, C11ORF91, C17ORF97, C19ORF40, C1ORF162, C1ORF228, C1qtnf3, C2ORF50, C2ORF76, C3, Cbln3, Ccdc121, Ccdc13, Ccdc80,
Ccl2, Ccl22, Ccna1, Cd28, Cd3d, Cdh17, Cdh26, Cdkn2aip, Cep192, Cep350, Cep57l1, Cfap70, Cfi, Cflar, Ciao3, Clvs2, Cpa1, Cripto, Csad, Csf3, Cxcr2, Cyb5d2, Cyp20a1, CYP4A11, CYP4A22,
Dennd4c, Dhdh, Dhrs7, Dmrtb1, Dnase2a, Dpp3, Dpt, Eif2ak1, Elf3, Ell3, Elmo3, Elp4, Endog, Ephx1, F7, Fabp6, Fam47c, Fasl, Fgf6, Fmo5, Foxf1, Foxs1, Frem1, Frmd6, Fuz,
Gab2, Gab3, Gata4, Gbp4, Gbp7, Gdf9, Gfap, Gins4, Glyctk, Gmds, Gmppb, Gpr18, Gpr34, Grk1, Grpel2, Grxcr2, Gstm4, Gstm5, Gtf2e2, Habp2, Hao1, Has1, Heatr5a, Hfe, Hhat,
Hp, Hpse, Hsd11b2, Hsd3b1, Hspb3, Htr5a, Htra4, Hyls1, Ibsp, Ifit1bl2, Ifna4, Inhbc, Irgc, Islr2, Kbtbd2, Kcnv1, Kera, Klhdc7a, Klhl8, Krt39, Laptm4b, Lcmt2, Lcorl, Lep, Lgals2,
Lgals3bp, Lifr, Liph, Lrrc18, Lrrc8e, Ltbp2, Ly9, Map3k13, Mbd3l1, Mei1, Metrnl, Mgam, Miox, Mmp8, Mpz, Mrc2, Mrpl24, Mrpl52, Mrrf, Pip, Myo1e, Myorg, Neil3, Nek5, Nemp2,
Neu2, Nox3, Nras, Nudt22, Nufip1, Nup37, Oca2, Ocstamp, Odad4, Or13a1, Or51a7, Or5i1, Orc5, Osr2, Otor, Palmd, Panx3, Pcdhga3, Pde6a, Pdia2, Pdlim4, Pdzk1, Pdzrn3, Pgm2, Pip5k1b,
Pla1a, Plscr1, Pnmt, Pnrc2, Pold2, Poli, Polr2e, Polr2g, Ppil6, Prdx6, Prlhr, Prss22, Psmb8, Pspn, Pygm, Qpct, Rab17, Rab32, Rab3d, Rasl11b, Rbbp8, Rbp1, Rbpms, Rgmb, Rnase4,
Rnf144b, Rnf40, Rpgrip1l, Rspo2, Rwdd2b, Sall3, Cd36, Scnn1b, Sdc4, Septin14, Septin6, Serpina7, Serpinb11, Sgpp1, Sh2d4a, Sh2d6, Sh3bgrl, Skap1, Slc13a3, Slc18a1, Slc25a20, Nat2, Slc41a3, Slc43a1, Slc4a1,
Slc5a11, Slc67a2, Slc68a1, Slc6a14, Slc9a9, Snx4, Sp110, Spef2, Spink1, Sptlc3, St6gal1, Stard13, Stc2, Stk32a, Styk1, Sumo3, Supt7l, Tada2a, Tbxa2r, Tg, Tktl2, Tlr8, Tm4sf4, Tm9sf1, Tmco4,
Tmem185b, Tmem213, Tmt1b, Tnip3, Tor3a, Tprkb, Trpm8, Ttc38, Ttll3, Ttr, Ube2d2a, Upk1b, Vps13c, Vsig10l, Vwa3b, Xylb, Zbtb26, Zfand2b, Zfp583, Zfp608, Zfp691, Zfyve26, ZNF184, ZNF362, ZNF648
